Relations of Homo sapiens TMEM199 in curated interaction databases, through Pathway Commons

TMEM199 interacts with AQP6 (IntAct/BioGRID) [PMID 32296183]; ARF6 (BioGRID) [PMID 34079125]; ATP2A1 (BioGRID) [PMID 34079125]; ATP6AP2 (IntAct/BioGRID) [PMID 26186194, 28514442, 33961781]; ATP6V0A1 (IntAct/BioGRID) [PMID 28514442, 33961781]; ATP6V0A2 (IntAct/BioGRID) [PMID 28514442, 33961781, 35271311]; ATP6V0A4 (BioGRID) [PMID 33961781]; ATP6V0C (IntAct/BioGRID) [PMID 28514442, 33961781]; ATP6V0D1 (IntAct/BioGRID) [PMID 28514442, 33961781]; ATP6V0D2 (IntAct/BioGRID) [PMID 28514442, 33961781]; ATP6V0E1 (IntAct/BioGRID) [PMID 28514442, 33961781]; ATP6V1F (BioGRID) [PMID 35271311]; B3GAT1 (BioGRID) [PMID 34079125]; BCAP31 (BioGRID) [PMID 34079125]; BIK (IntAct/BioGRID) [PMID 32296183]; C3orf18 (BioGRID) [PMID 33961781]; CA9 (BioGRID) [PMID 28692057]; CANX (IntAct/BioGRID) [PMID 29568061]; CCDC115 (IntAct/BioGRID) [PMID 28514442, 33961781]; CCDC47 (BioGRID) [PMID 35271311]; CCR2 (IntAct/BioGRID) [PMID 28298427]; CD300A (IntAct/BioGRID) [PMID 32296183]; CDC42 (BioGRID) [PMID 31871319]; CDH1 (BioGRID) [PMID 25468996]; CKAP4 (BioGRID) [PMID 34079125].
TMEM199 interacts with CLEC2B (BioGRID) [PMID 33961781]; CLEC4D (BioGRID) [PMID 34709727]; CLEC4E (BioGRID) [PMID 34709727]; CLTCL1 (IntAct/BioGRID) [PMID 28514442, 33961781]; COX8A (BioGRID) [PMID 34079125]; CXADR (BioGRID) [PMID 34079125]; CYP2C9 (BioGRID) [PMID 34079125]; DDX39A (BioGRID) [PMID 32393512]; DERL1 (BioGRID) [PMID 34079125]; DHFR2 (BioGRID) [PMID 34079125]; DNAJC1 (BioGRID) [PMID 33957083]; DNAJC16 (BioGRID) [PMID 33957083]; DNAJC22 (BioGRID) [PMID 33957083]; DNAJC25 (BioGRID) [PMID 33957083]; EBP (IntAct/BioGRID) [PMID 32296183]; ECPAS (IntAct/BioGRID) [PMID 28514442, 33961781]; ELOVL4 (IntAct/BioGRID) [PMID 32296183]; ELOVL5 (BioGRID) [PMID 34079125]; EMD (BioGRID) [PMID 34079125]; ERGIC1 (BioGRID) [PMID 34079125]; ERGIC2 (BioGRID) [PMID 34079125]; ERLIN1 (IntAct/BioGRID) [PMID 25416956]; ESR2 (BioGRID) [PMID 29509190]; EVC2 (IntAct/BioGRID) [PMID 26638075]; FKBP8 (BioGRID) [PMID 32877691].
TMEM199 interacts with FZD2 (BioGRID) [PMID 33961781]; GJA1 (BioGRID) [PMID 34079125]; GJD3 (BioGRID) [PMID 34079125]; GOLT1B (IntAct/BioGRID) [PMID 26496610]; HFE (BioGRID) [PMID 33961781]; HSD17B11 (BioGRID) [PMID 34079125]; HSD3B7 (BioGRID) [PMID 34079125]; IFNGR2 (IntAct/BioGRID) [PMID 32296183]; JAGN1 (IntAct/BioGRID) [PMID 32296183]; KASH5 (IntAct/BioGRID) [PMID 25416956]; KIAA2013 (IntAct/BioGRID) [PMID 28514442]; KRAS (IntAct/BioGRID) [PMID 30194290, 30639242, 34079125]; LAMP1 (IntAct/BioGRID) [PMID 29568061, 34079125]; LAMP2 (BioGRID) [PMID 34079125]; LAMP3 (BioGRID) [PMID 34079125]; LMAN1 (BioGRID) [PMID 34079125]; LMNA (BioGRID) [PMID 24623722, 34079125]; LMNB1 (BioGRID) [PMID 34079125]; LNPK (BioGRID) [PMID 34079125]; LRRC59 (BioGRID) [PMID 34079125]; MARCKS (BioGRID) [PMID 34079125]; MUC1 (IntAct/BioGRID) [PMID 28514442]; NRAS (IntAct) [PMID 30194290]; OTULINL (BioGRID) [PMID 31056421]; PANX1 (BioGRID) [PMID 34079125].
TMEM199 interacts with PCDHA8 (BioGRID) [PMID 33961781]; PCDHGA5 (IntAct/BioGRID) [PMID 28514442]; PLEKHA4 (BioGRID) [PMID 31091453]; PLXDC2 (IntAct/BioGRID) [PMID 28514442, 33961781]; PTPN1 (BioGRID) [PMID 32877691]; PXMP2 (BioGRID) [PMID 34079125]; RAB11A (BioGRID) [PMID 34079125]; RAB2A (BioGRID) [PMID 34079125]; RAB35 (BioGRID) [PMID 34079125]; RAB3B (BioGRID) [PMID 34079125]; RAB4A (BioGRID) [PMID 34079125]; RAB5A (BioGRID) [PMID 34079125]; RAB5C (BioGRID) [PMID 34079125]; RAB9A (BioGRID) [PMID 34079125]; RAC3 (BioGRID) [PMID 31871319]; REEP4 (IntAct/BioGRID) [PMID 32296183]; REEP5 (BioGRID) [PMID 34079125]; RHBDD1 (BioGRID) [PMID 31177093]; RHOA (BioGRID) [PMID 31871319]; RHOC (BioGRID) [PMID 31871319]; RHOG (BioGRID) [PMID 31871319]; RND2 (BioGRID) [PMID 31871319]; RPN1 (BioGRID) [PMID 34079125]; RPN2 (BioGRID) [PMID 34079125]; SEC61B (BioGRID) [PMID 32788342, 34079125].
TMEM199 interacts with SEC62 (BioGRID) [PMID 34079125]; SEC63 (BioGRID) [PMID 33957083]; SLC10A4 (IntAct/BioGRID) [PMID 32296183]; SSR1 (BioGRID) [PMID 34079125]; ST7 (BioGRID) [PMID 29395067]; STIM1 (BioGRID) [PMID 34079125]; STX1A (IntAct/BioGRID) [PMID 32296183]; STX4 (IntAct/BioGRID) [PMID 32296183, 34079125]; STX7 (BioGRID) [PMID 34079125]; TCIRG1 (BioGRID) [PMID 33961781]; TCTN2 (IntAct/BioGRID) [PMID 26638075]; TCTN3 (IntAct/BioGRID) [PMID 26638075]; TIMMDC1 (IntAct/BioGRID) [PMID 32296183]; TMEM14B (IntAct/BioGRID) [PMID 32296183]; TMEM17 (IntAct/BioGRID) [PMID 26638075]; TMEM185A (BioGRID) [PMID 33961781]; TMEM216 (IntAct/BioGRID) [PMID 26638075]; TMEM259 (IntAct/BioGRID) [PMID 28514442, 33961781]; TMEM63C (BioGRID) [PMID 33961781]; TMEM67 (IntAct/BioGRID) [PMID 26638075]; TMPO (BioGRID) [PMID 34079125]; TMPRSS11B (BioGRID) [PMID 34709727]; TMPRSS2 (BioGRID) [PMID 34709727]; TMPRSS4 (BioGRID) [PMID 34709727]; TMT1A (BioGRID) [PMID 34079125].
TMEM199 interacts with TRIM25 (BioGRID) [PMID 29117863]; TSPAN17 (IntAct/BioGRID) [PMID 26186194, 28514442, 33961781]; VAPA (BioGRID) [PMID 34079125]; VMA21 (IntAct/BioGRID) [PMID 28514442, 33961781].